Organism: Candida albicans SC5314
Source: Gene Ontology annotations
Aspect: biological process
Evidence codes: IBA biological aspect of ancestor; IEA electronic annotation

Genes annotated directly (3):
- DNF3: acts upstream of or within, IEA
- DRS2: acts upstream of or within, IEA
- NEO1: acts upstream of or within, IEA

Genes annotated directly: involved in, IBA (7):
- MDM10 (Mdm10p)
- MDM12
- CAALFM_CR09620CA (uncharacterized protein)
- CAALFM_C407140WA (uncharacterized protein)
- MDM34 (ERMES complex subunit)
- CAALFM_C401140CA (uncharacterized protein)
- CAALFM_C603470WA (uncharacterized protein)

Further genes annotated to more specific terms (13):
CAALFM_C504420WA, MMM1, CDR2, CDC50, FPK1, CDR3, CDR1, LEM3, IST2, CAALFM_C104340CA, DNF2, DNF1, CAALFM_C208060WA

GO term: phospholipid transport
The directed movement of phospholipids into, out of or within a cell, or between cells, by means of some agent such as a transporter or pore. Phospholipids are any lipids containing phosphoric acid as a mono- or diester.
Identifier: GO:0015914
Parent terms: is a lipid transport; is a organophosphate ester transport
Child terms with annotated genes: aminophospholipid transport (1); phospholipid translocation (14); intermembrane phospholipid transfer (1)
